Organism: Homo sapiens
Source: miEAA, NPInter mature

microRNAs (2):
hsa-miR-374a-3p, hsa-miR-374b-3p

microRNA set: AMN
